GO term: protein dimerization activity
Species: Macaca mulatta
Database: Gene Ontology annotations
Description: The formation of a protein dimer, a macromolecular structure consists of two noncovalently associated identical or nonidentical subunits.
Identifier: GO:0046983
Parent terms: is a protein binding
Child terms with annotated genes: protein homodimerization activity (549); protein heterodimerization activity (251)
Aspect: molecular function
Further genes annotated only to more specific terms: 705
Evidence codes: IEA electronic annotation

Genes annotated directly: enables, IEA (170):
HES2, TFEC, E2F4, ANO5, TAL2, APOE, GRM7, NCOA3, MYOG, MYC, BORCS8, HELT, MXD4, ANO7, ANO3, HIF3A, IL10, NPAS2, SLC4A11, MYCN, HES1, NCOA1, HAND2, ST13, MLX,
MYOD1, BHLHE40, POLR2C, AHR, HPS1, FIGLA, HES7, MSC, BMAL1, HES6, ASCL4, SOHLH2, EPAS1, GARS1, ARNT2, ATOH8, E2F2, MSGN1, THAP12, PPP3CA, MYCL, CCL11, ZNF862, ID1, E2F6,
OLIG2, NEUROD1, TCF4, E2F3, TCF12, NSMCE1, NPAS4, NHLH2, ANO1, MESP2, TAL1, TFEB, MESP1, ZMYM1, MEF2C, HSP90AB1, RILPL2, TWIST2, NEUROD2, VWF, BHLHE22, FBXW11, HEYL, TCF15, SIM1,
HES5, E2F5, NPAS3, SCX, SP100, NEUROG3, NEUROD6, SIM2, MYF5, LYL1, RILPL1, NCOA2, OLIG3, POLR1D, TCF24, HES3, OLIG1, TCF23, SREBF2, MXI1, TCF21, PTF1A, MGA, MEIOSIN, ASCL3,
ID3, TWIST1, DSG2, ASCL2, TCF3, ANO6, ASMT, TFAP4, MNT, POLR2J, NHLH1, ZBED1, BHLHE23, NPAS1, MITF, DSC2, CLOCK, SRF, PYCARD, MAX, MLXIPL, ASMTL, POLR1C, ATOH1, TFE3,
HIF1A, HNF1A, NEUROG2, TCFL5, NEUROG1, ASCL5, NEUROD4, AHRR, ARNT, SOHLH1, ZBED4, CCDC88C, HEY1, BMAL2, AIFM1, ID4, STRA8, PPP3CB, MYF6, NARS1, E2F1, MXD3, HPS4, LOC106995141, SREBF1,
USF3, MLXIP, BTRC, MEF2A, BHLHE41, MXD1, ADD2, MEF2D, HAND1, ANO4, USF1, HES4, ATOH7, A0A1D5R137, ASCL1, CLPX, ID2, USF2, HEY2, STAT5B
